GO Molecular Function Annotations 2023
Organism: Homo sapiens
Source: Harmonizome
curated annotations of genes with molecular functions

RARA, RXRA, RXRB, RXRG (retinoic acid-responsive element binding; Interacting selectively and non-covalently with a retinoic acid-responsive element, a variable direct repeat of the sequence PuGGTCA spaced by five nucleotides (DR5) found in the promoters of retinoic acid-responsive genes, to which retinoic acid receptors bind. (Gene Ontology, GO_0044323))
BNIP1, PKD2, RYR1, RYR2, RYR3 (calcium-induced calcium release activity; Release of calcium ions from an intracellular vesicle on induction by increased calcium concentration. (Gene Ontology, GO_0048763))
CD300LF, IL4, PIBF1 (interleukin-4 receptor binding; Interacting selectively and non-covalently with the interleukin-4 receptor. (Gene Ontology, GO_0005136))
CDO1 (cysteine dioxygenase activity; Catalysis of the reaction: L-cysteine + O(2) = 3-sulfino-L-alanine + H(+). (Gene Ontology, GO_0017172))
EP300 (peptide lactyltransferase activity)
GATM (glycine amidinotransferase activity; Catalysis of the reaction: L-arginine + glycine = L-ornithine + guanidinoacetate. (Gene Ontology, GO_0015068))
HAO1, HAO2 ((S)-2-hydroxy-acid oxidase activity; Catalysis of the reaction: (S)-2-hydroxy-acid + O2 = 2-oxo acid + hydrogen peroxide. (Gene Ontology, GO_0003973))
GSTZ1 (maleylacetoacetate isomerase activity; Catalysis of the reaction: 4-maleylacetoacetate = 4-fumarylacetoacetate. (Gene Ontology, GO_0016034))
SLC19A1, STING1 (cyclic GMP-AMP binding)
SLC5A7 (choline:sodium symporter activity; Catalysis of the transfer of a solute or solutes from one side of a membrane to the other according to the reaction: choline(out) + Na+(out) = choline(in) + Na+(in). (Gene Ontology, GO_0005307))
APOA5, APOB, FAF2, GPIHBP1, LRPAP1 (lipase binding; Interacting selectively and non-covalently with any lipase. (Gene Ontology, GO_0035473))
HYI (hydroxypyruvate isomerase activity; Catalysis of the reaction: 3-hydroxypyruvate = 2-hydroxy-3-oxopropanoate. (Gene Ontology, GO_0008903))
RIMKLA, RIMKLB (N-acetyl-L-aspartate-L-glutamate ligase activity; Catalysis of the reaction: ATP + N-acetyl-L-aspartate + L-glutamate = ADP + phosphate + N-acetylaspartyl-glutamate. (Gene Ontology, GO_0072590))
CYP24A1 (1-alpha,25-dihydroxyvitamin D3 24-hydroxylase activity; Catalysis of the hydroxylation of C-24 of 1-alpha,25-hydroxycholecalciferol (25-hydroxyvitamin D3; calcitriol). (Gene Ontology, GO_0030342))
SIRT2, SIRT6 (NAD-dependent protein depalmitoylase activity)
SLC6A1, SLC6A11, SLC6A12, SLC6A13, SLC6A6 (gamma-aminobutyric acid:sodium:chloride symporter activity; Catalysis of the transfer of a solute or solutes from one side of a membrane to the other according to the reaction: gamma-aminobutyric acid(out) + Na+(out) = gamma-aminobutyric acid(in) + Na+(in). (Gene Ontology, GO_0005332))
TACR2 (substance K receptor activity; Combining with substance K, the peptide His-Lys-Thr-Asp-Ser-Phe-Val-Gly-Leu-Met, to initiate a change in cell activity. (Gene Ontology, GO_0016497))
CYP27B1 (secalciferol 1-monooxygenase activity)
GUCA1A, GUCA2A, GUCA2B, NHERF4 (guanylate cyclase regulator activity; Modulates the activity of guanylate cyclase. (Gene Ontology, GO_0030249))
TFF2 (CXCR4 chemokine receptor binding; Interacting selectively and non-covalently with a CXCR4 chemokine receptor. (Gene Ontology, GO_0031723))
ALG5 (dolichyl-phosphate beta-glucosyltransferase activity; Catalysis of the reaction: UDP-glucose + dolichyl phosphate = UDP + dolichyl beta-D-glucosyl phosphate. (Gene Ontology, GO_0004581))
FOLH1 (Ac-Asp-Glu binding)
UQCR10, UQCRB, UQCRC1, UQCRH, UQCRHL (ubiquinol-cytochrome-c reductase activity; Catalysis of the transfer of a solute or solutes from one side of a membrane to the other according to the reaction: CoQH2 + 2 ferricytochrome c = CoQ + 2 ferrocytochrome c + 2 H+. (Gene Ontology, GO_0008121))
VAPA, VAPB (FFAT motif binding; Interacting selectively and non-covalently with the FFAT motif, a short motif containing diphenylalanine in an acidic tract that targets proteins to the cytosolic surface of the ER and to the nuclear membrane by binding directly to members of the VAP (VAMP-associated protein) protein family. (Gene Ontology, GO_0033149))
GART, MTHFS (cyclo-ligase activity; Catalysis of the joining of two groups within a single molecule via a carbon-nitrogen bond, forming heterocyclic ring, with the concomitant hydrolysis of the diphosphate bond in ATP or a similar triphosphate. (Gene Ontology, GO_0016882))
ACHE, BCHE (cholinesterase activity; Catalysis of the reaction: an acylcholine + H2O = choline + a carboxylic acid anion. (Gene Ontology, GO_0004104))
GBA3 (glycosylceramidase activity; Catalysis of the reaction: glycosyl-N-acylsphingosine + H2O = a sugar + N-acylsphingosine. (Gene Ontology, GO_0017042))
CYP4F2, CYP4F3 (20-aldehyde-leukotriene B4 20-monooxygenase activity)
FBL, FBLL1, HEMK2 (protein-glutamine N-methyltransferase activity; Catalysis of the reaction: S-adenosyl-L-methionine + protein L-glutamine = S-adenosyl-L-homocysteine + protein N-methyl-L-glutamine. (Gene Ontology, GO_0036009))
CD1A, CD1B, CD1C, CD1D, CD1E (endogenous lipid antigen binding; Interacting selectively and non-covalently with an endogenous cellular lipid antigen. (Gene Ontology, GO_0030883))
